# median fin

Organism: Danio rerio
Source: FishEnrichr library Phenotype GeneRIF Predicted zscore
Set type: genes predicted for the term from their co-expression with genes already linked to it

Genes (89):
- dusp6 (dual specificity phosphatase 6)
- mdka (midkine a)
- dlx2a (distal-less homeobox 2a)
- pax9 (paired box 9)
- bmp2a (bone morphogenetic protein 2a)
- mmp14a (matrix metallopeptidase 14a (membrane-inserted))
- yap1 (Yes1 associated transcriptional regulator)
- smad1 (SMAD family member 1)
- gal (galanin and GMAP prepropeptide)
- dlx1a (distal-less homeobox 1a)
- fzd2 (frizzled class receptor 2)
- foxc1b (forkhead box C1b)
- igf2b (insulin like growth factor 2b)
- col11a2 (collagen, type XI, alpha 2)
- met (MET proto-oncogene, receptor tyrosine kinase)
- rpl36 (ribosomal protein L36)
- sdc2 (syndecan 2)
- abcc6a (ATP binding cassette subfamily C member 6a)
- ccn2a (cellular communication network factor 2a)
- hey1 (hes related family bHLH transcription factor with YRPW motif 1)
- barx1 (BARX homeobox 1)
- ebf2 (EBF transcription factor 2)
- cdon (cell adhesion associated, oncogene regulated)
- col9a1b (collagen, type IX, alpha 1b)
- dlx6a (distal-less homeobox 6a)
- gli2a (GLI family zinc finger 2a)
- gbx2 (gastrulation brain homeobox 2)
- wnt5b (wingless-type MMTV integration site family, member 5b)
- rab11a (RAB11a, member RAS oncogene family)
- grem2b (gremlin 2, DAN family BMP antagonist b)
- kremen1 (kringle containing transmembrane protein 1)
- nanos1 (nanos homolog 1)
- sema3d (sema domain, immunoglobulin domain (Ig), short basic domain, secreted, (semaphorin) 3D)
- egf (epidermal growth factor)
- entpd5a (ectonucleoside triphosphate diphosphohydrolase 5a)
- shox (shox homeobox)
- col2a1a (collagen, type II, alpha 1a)
- serpinh1b (serpin peptidase inhibitor, clade H (heat shock protein 47), member 1b)
- rpl22 (ribosomal protein L22)
- dlx4b (distal-less homeobox 4b)
- cyp26b1 (cytochrome P450 family 26 subfamily B member 1)
- fgfr2 (fibroblast growth factor receptor 2)
- col18a1a (collagen type XVIII alpha 1 chain a)
- pcdh18b (protocadherin 18b)
- sfrp5 (secreted frizzled-related protein 5)
- mmp14b (matrix metallopeptidase 14b (membrane-inserted))
- net1 (neuroepithelial cell transforming 1)
- wls (Wnt ligand secretion mediator)
- myo1b (myosin IB)
- lum (lumican)
- pkd2 (polycystic kidney disease 2)
- tbx2b (T-box transcription factor 2b)
- creb3l2 (cAMP responsive element binding protein 3 like 2)
- pmm2 (phosphomannomutase 2)
- fzd7a (frizzled class receptor 7a)
- hes1 (hes family bHLH transcription factor 1)
- plod1a (procollagen-lysine, 2-oxoglutarate 5-dioxygenase 1a)
- canx (calnexin)
- pdgfra (platelet-derived growth factor receptor, alpha polypeptide)
- dlx3b (distal-less homeobox 3b)
- mespbb (mesoderm posterior bb)
- mgp (matrix Gla protein)
- ihhb (Indian hedgehog signaling molecule b)
- lbx2 (ladybird homeobox 2)
- sp9 (sp9 transcription factor)
- sparc (secreted protein, acidic, cysteine-rich (osteonectin))
- cav1 (caveolin 1)
- shhb (sonic hedgehog signaling molecule b)
- ajuba (ajuba LIM protein)
- boc (BOC cell adhesion associated, oncogene regulated)
- scube3 (signal peptide, CUB domain, EGF-like 3)
- gpc4 (glypican 4)
- hoxd4a (homeobox D4a)
- ephb4b (eph receptor B4b)
- dlx5a (distal-less homeobox 5a)
- hapln1a (hyaluronan and proteoglycan link protein 1a)
- atoh8 (atonal bHLH transcription factor 8)
- cnn2 (calponin 2)
- col12a1b (collagen, type XII, alpha 1b)
- nr2f1a (nuclear receptor subfamily 2, group F, member 1a)
- myh10 (myosin, heavy chain 10, non-muscle)
- prdx1 (peroxiredoxin 1)
- meis1b (Meis homeobox 1 b)
- dmrta2 (DMRT like family A2)
- mmp2 (matrix metallopeptidase 2)
- slit3 (slit homolog 3 (Drosophila))
- cemip2 (cell migration inducing hyaluronidase 2)
- rasl11b (RAS-like, family 11, member B)
- sox9a (SRY-box transcription factor 9a)
